Organism: Homo sapiens
Source: Enrichr library PheWeb 2019
Set type: genes mapped to variants associated with a trait
Resource: http://pheweb.sph.umich.edu/

Genes (28):
- ERBB4 (erb-b2 receptor tyrosine kinase 4)
- AHCYL1 (adenosylhomocysteinase like 1)
- CTSO (cathepsin O)
- PKNOX2 (PBX/knotted 1 homeobox 2)
- TPCN2 (two pore segment channel 2)
- SUMF1 (sulfatase modifying factor 1)
- TPTE2 (transmembrane phosphoinositide 3-phosphatase and tensin homolog 2)
- CCDC179 (coiled-coil domain containing 179)
- GNPDA1 (glucosamine-6-phosphate deaminase 1)
- MAOA (monoamine oxidase A)
- AL133318.1
- RBPMS2 (RNA binding protein, mRNA processing factor 2)
- OPRM1 (opioid receptor mu 1)
- PCDH7 (protocadherin 7)
- HS3ST4 (heparan sulfate-glucosamine 3-sulfotransferase 4)
- ZNF521 (zinc finger protein 521)
- AC007557.1
- PGR (progesterone receptor)
- GPRIN3 (GPRIN family member 3)
- IPCEF1 (interaction protein for cytohesin exchange factors 1)
- ST8SIA1 (ST8 alpha-N-acetyl-neuraminide alpha-2,8-sialyltransferase 1)
- RGMB (repulsive guidance molecule BMP co-receptor b)
- TSC22D1 (TSC22 domain family member 1)
- RYR3 (ryanodine receptor 3)
- SLC2A14 (solute carrier family 2 member 14)
- CTAGE1 (cutaneous T cell lymphoma-associated antigen 1)
- MTMR12 (myotubularin related protein 12)
- EFNA5 (ephrin A5)

Gene list: Suppurative and unspecified otitis media
